Set: thickened skin
Species: Homo sapiens
Database: Harmonizome dataset HPO Gene-Disease Associations
Description: Laminar thickening of skin. (Human Phenotype Ontology, HP_0001072)
Link: http://compbio.charite.de/hpoweb/showterm?id=HP:0001072
Set type: phenotype
Association: gene-phenotype associations by mapping disease genes to disease phenotypes
Measurement: association by data aggregation

Genes (312):
DSG4, PEX2, PTEN, MYBPC3, HS6ST1, TRAF3IP2, MT-ND1, COL17A1, MYH6, WNT10A, FGFR2, NECTIN1, SOX10, SDHA, PIK3CA, CYP4F22, DSG1, LMNA, MYPN, ALMS1, CARD14, CLDN1, PAH, AGPAT2, MT-TF,
TINF2, CAVIN1, MT-TQ, SUMF1, PSAT1, MT-ND5, FBN1, PEX12, PEX14, UROD, DUSP6, BLM, ELOVL4, GJB6, KRT10, KRT2, IL17RA, MMP14, ALOXE3, NHP2, ENPP1, KRT6A, IL7R, MT-CO2, FGFR3,
DKC1, PEX7, NTRK1, COL4A5, COL14A1, DOLK, POMP, ABCC9, MT-CO1, SNRPE, ERCC2, BRAF, FKTN, KRT9, FHL2, MT-TW, IL17F, PSEN2, LAMA4, COL6A2, PPARG, IL1RN, NSMF, MT-TH, KRT6B,
PEX5, PDGFB, TAFAZZIN, ARSL, ATL3, ATP2A2, FEZF1, GATAD1, DSG2, SLC27A4, RHBDF2, PROKR2, MT-TS1, JUP, ECM1, AAAS, KIF11, CHD7, ABCA12, PRDM16, DSC2, ZMPSTE24, LDB3, CSRP3, KRT5,
APCDD1, KLLN, PHGDH, PSEN1, RAG1, GJB4, TGM1, CIDEC, STS, CHKB, ADAMTS10, TRPV3, SAT1, LORICRIN, LEMD3, MT-TL1, KISS1R, AKT2, KRT16, COL6A3, HRAS, EXPH5, HDAC6, AKT1, DMD,
CARD9, TTN, PEX3, ALDH3A2, SLURP1, NSDHL, TPM1, CRYAB, USB1, CUL4B, LIG4, KITLG, FUCA1, LIPA, TMPO, DCLRE1C, SDHC, MAP2K2, SBDS, TCAP, PEX19, TNNC1, IL2RG, RIN2, RNU4ATAC,
HPGD, CSTA, COL1A1, NEXN, SERPINB7, HESX1, FLG, GJB2, SRD5A3, PHYH, KRT1, RAF1, PKP1, HSD11B1, GMPPA, DES, SLCO2A1, UROS, ABHD5, SH3PXD2B, CLEC7A, FLRT3, SEMA3A, ADAMTS2, TAT,
WRN, KIT, MBTPS2, PLN, INSR, RBM20, KRT6C, PEX11B, ACTC1, PEPD, VPS33B, SART3, ADA, MT-CO3, TXNRD2, ADAMTSL2, CAV1, SDHB, NOP10, PLEC, COL6A1, VIPAS39, STAT1, LIPN, LPAR6,
NAGA, KRT86, SDHD, CTC1, KRT17, SPINK5, ZNF750, SMARCAD1, PEX26, ERCC3, SPRY4, ATP7A, LBR, WDR11, SGCD, TACR3, NOD2, AP1S1, NOTCH2, STIM1, PEX10, DST, GBA1, FKBP14, LIPH,
PLIN1, MMP2, CERS3, ANOS1, LTBP2, ST14, NIPAL4, AAGAB, KRT14, MT-TS2, MYH7, SMAD4, FGF17, PPP1R3A, WRAP53, RIT1, IL36RN, PNPLA1, ALOX12B, TNNT2, PEX16, RTEL1, EBP, SCN5A, KRT83,
KRT81, GTF2H5, MT-ND6, PEX13, SHOC2, ITGB4, NRAS, LAMA3, RMRP, RECQL4, PIGA, VCL, IL17RD, PROK2, BAG3, NLRP1, NLRP3, RAG2, RSPO1, KRAS, MVK, DSP, GJA1, CTSC, GLA,
ERF, NECTIN4, PEX1, HLA-DRA, PTCH1, FGFR1, NEU1, MCOLN1, GNPTAB, COG6, TYR, RPL21, TERT, ACTN2, GJB3, PIGL, TP63, AIP, AQP5, SNAP29, FLT4, CDH3, MT-ND4, ATP2C1, IKBKG,
COL7A1, PEX6, LAMB3, FERMT1, ANTXR2, BSCL2, TERC, FOS, TNNI3, MAP2K1, FGF8, LAMC2
